TOR signaling
Homo sapiens, Harmonizome dataset GO Biological Process Annotations 2023

A series of molecular signals mediated by TOR (Target of rapamycin) proteins, members of the phosphoinositide (PI) 3-kinase related kinase (PIKK) family that act as serine/threonine kinases in response to nutrient availability or growth factors. (Gene Ontology, GO_0031929)

Link: http://amigo.geneontology.org/amigo/term/GO_0031929
Set type: biological process
Association: gene-biological process associations from curated gene annotations
Measurement: association by literature curation

Genes (30):
- AKT1 (AKT serine/threonine kinase 1)
- CARD11 (caspase recruitment domain family member 11)
- CCDC88A (coiled-coil and HOOK domain protein 88A)
- EIF4EBP1 (eukaryotic translation initiation factor 4E binding protein 1)
- EIF4EBP2 (eukaryotic translation initiation factor 4E binding protein 2)
- FLCN (folliculin)
- FNIP1 (folliculin interacting protein 1)
- GATA3 (GATA binding protein 3)
- LAMTOR1 (late endosomal/lysosomal adaptor, MAPK and MTOR activator 1)
- LAMTOR2 (late endosomal/lysosomal adaptor, MAPK and MTOR activator 2)
- LAMTOR3 (late endosomal/lysosomal adaptor, MAPK and MTOR activator 3)
- LAMTOR4 (late endosomal/lysosomal adaptor, MAPK and MTOR activator 4)
- LAMTOR5 (late endosomal/lysosomal adaptor, MAPK and MTOR activator 5)
- LARP1 (La ribonucleoprotein 1, translational regulator)
- MAPKAP1 (MAPK associated protein 1)
- MEAK7 (MTOR associated protein MEAK7)
- MLST8 (MTOR associated protein MLST8)
- MTOR (mechanistic target of rapamycin kinase)
- NPRL3 (NPR3 like, GATOR1 complex subunit)
- PINK1 (PTEN induced kinase 1)
- PRR5 (proline rich 5)
- PRR5L (proline rich 5 like)
- RHEBL1 (RHEB like 1)
- RICTOR (RPTOR independent companion of MTOR complex 2)
- RPS6 (ribosomal protein S6)
- RPS6KB1 (ribosomal protein S6 kinase B1)
- RPS6KB2 (ribosomal protein S6 kinase B2)
- RPTOR (regulatory associated protein of MTOR complex 1)
- SYAP1 (synapse associated protein 1)
- TIPRL (TOR signaling pathway regulator)
